Organism: Arabidopsis thaliana
Source: Gene Ontology annotations
Aspect: molecular function
Evidence codes: IDA direct assay; IEA electronic annotation

Genes annotated directly (1):
- ST2A: enables, IDA PMID:12637544; IEA

Shown not to apply (1):
- ST2B: enables, IDA PMID:12637544

GO term: hydroxyjasmonate sulfotransferase activity
Catalysis of the reaction: a hydroxyjasmonate + 3'-phosphoadenosine-5'-phosphosulfate = a hydroxyjasmonate sulfate + adenosine-3',5'-diphosphate.
Identifier: GO:0080131
Synonyms: hydroxyjasmonic acid sulfotransferase activity; OHJA sulfotransferase activity
Parent terms: is a sulfotransferase activity
